# AT4G00250 binding targets

Organism: Arabidopsis thaliana
Source: Plant Cistrome DAP-seq (O'Malley et al. 2016)
Assay: DAP-seq on native, methylated leaf genomic DNA
Peaks: 11654
Target rule: peak summit from 1,000 bp upstream to 200 bp downstream of the gene start

Genes with a peak near their start (3170):
3BETAHSD/D1, 5PTASE13, AAC2, AAE1, AAE14, AAE5, AAP8, AAPT1, AAT1, AATP1, ABC4, ABCB1, ABCB13, ABCB14, ABCB2, ABCF1, ABCG18, ABCG30, ABCG32, ABCG42, ABCG43, ABCG8, ABF1, ABP1, ABS2,
ACAT2, ACD11, ACDO1, ACHT4, ACHT5, ACL5, ACO3, ACP4, ACR9, ACS4, ACS6, ACT9, ACX1, ACX2, ACX3, ACX4, ACX5, ADA2B, ADCL, ADF2, ADG1, ADK1, ADNT1, ADT2, AFB4,
AFB5, AGL19, AGL30, AGL38, AGL41, AGL82, AGL85, AGL95, AHL19, AIL7, AK-HSDH II, AK-LYS1, AKINBETA1, AKR2, AKR4C10, AL4, ALB1, ALB3, ALB4, ALD1, ALDH2B7, ALY3, AMSH3, ANK, ANN5,
AO1, AOC2, AP3, APA1, APC6, APE2, APG1, APG10, APG7, APL1, APL2, APO1, APO2, APS4, APT1, APX5, AQI, AR781, ARA1, ARFB1C, ARI8, ARR3, ASD1, ASG3, ASN1,
ASP4, AT1G01225, AT1G01230, AT1G01240, AT1G01250, AT1G01490, AT1G01800, AT1G01880, AT1G01890, AT1G01970, AT1G02380, AT1G02420, AT1G02540, AT1G02550, AT1G02610, AT1G02620, AT1G02660, AT1G02670, AT1G03100, AT1G03103, AT1G03106, AT1G03220, AT1G03320, AT1G03350, AT1G03510,
AT1G03610, AT1G03687, AT1G03710, AT1G03743, AT1G04420, AT1G04470, AT1G04480, AT1G04555, AT1G04684, AT1G04778, AT1G05085, AT1G05291, AT1G05310, AT1G05510, AT1G05550, AT1G05562, AT1G05770, AT1G05780, AT1G05870, AT1G06050, AT1G06070, AT1G06148, AT1G06210, AT1G06240, AT1G06265,
AT1G06360, AT1G06580, AT1G06630, AT1G06645, AT1G07119, AT1G07135, AT1G07210, AT1G07220, AT1G07300, AT1G07310, AT1G07750, AT1G07760, AT1G07985, AT1G08180, AT1G08210, AT1G08350, AT1G08580, AT1G09130, AT1G09157, AT1G09390, AT1G09400, AT1G09421, AT1G09460, AT1G09750, AT1G09890,
AT1G09900, AT1G10000, AT1G10380, AT1G10610, AT1G10660, AT1G10740, AT1G10980, AT1G11090, AT1G11125, AT1G11230, AT1G11370, AT1G11380, AT1G11572, AT1G11660, AT1G11700, AT1G11915, AT1G11920, AT1G12015, AT1G12250, AT1G12310, AT1G12320, AT1G12423, AT1G12440, AT1G12451, AT1G12460,
AT1G12470, AT1G12960, AT1G13000, AT1G13010, AT1G13448, AT1G13460, AT1G13605, AT1G13607, AT1G13608, AT1G13650, AT1G13810, AT1G13920, AT1G14185, AT1G14200, AT1G14205, AT1G14210, AT1G14225, AT1G14230, AT1G14260, AT1G14686, AT1G14930, AT1G14950, AT1G15002, AT1G15010, AT1G15015,
AT1G15045, AT1G15175, AT1G15180, AT1G15290, AT1G15330, AT1G15650, AT1G15830, AT1G16080, AT1G16260, AT1G16270, AT1G16450, AT1G16489, AT1G16510, AT1G16840, AT1G17030, AT1G17147, AT1G17160, AT1G17300, AT1G17345, AT1G17350, AT1G17410, AT1G17450, AT1G17610, AT1G17665, AT1G17850,
AT1G17860, AT1G18060, AT1G18090, AT1G18485, AT1G18780, AT1G19070, AT1G19310, AT1G19320, AT1G19373, AT1G19397, AT1G19660, AT1G19835, AT1G20220, AT1G20300, AT1G20967, AT1G20970, AT1G21500, AT1G21529, AT1G21550, AT1G21560, AT1G21580, AT1G21610, AT1G21770, AT1G21780, AT1G21835,
AT1G22110, AT1G22120, AT1G22680, AT1G22690, AT1G23050, AT1G23160, AT1G23230, AT1G23390, AT1G23690, AT1G23980, AT1G24040, AT1G24050, AT1G24130, AT1G24250, AT1G24256, AT1G24320, AT1G24360, AT1G24440, AT1G25230, AT1G25460, AT1G25988, AT1G26160, AT1G26220, AT1G26410, AT1G26520,
AT1G26580, AT1G26620, AT1G26800, AT1G26815, AT1G26900, AT1G26916, AT1G26930, AT1G27000, AT1G27050, AT1G27100, AT1G27270, AT1G27290, AT1G27660, AT1G27690, AT1G27930, AT1G27990, AT1G28007, AT1G28040, AT1G28090, AT1G28100, AT1G28120, AT1G28260, AT1G28400, AT1G28815, AT1G28850,
AT1G29070, AT1G29160, AT1G29220, AT1G29250, AT1G29480, AT1G29600, AT1G29640, AT1G29730, AT1G29965, AT1G30070, AT1G30475, AT1G30515, AT1G30660, AT1G30720, AT1G30730, AT1G30790, AT1G30820, AT1G30845, AT1G30925, AT1G31270, AT1G31335, AT1G31760, AT1G31835, AT1G32030, AT1G32172,
AT1G32225, AT1G32375, AT1G32610, AT1G32630, AT1G32760, AT1G32970, AT1G33050, AT1G33080, AT1G33700, AT1G33810, AT1G34010, AT1G34041, AT1G34047, AT1G34070, AT1G34095, AT1G34200, AT1G34220, AT1G34340, AT1G34770, AT1G35150, AT1G35170, AT1G35180, AT1G35430, AT1G35614, AT1G36350,
AT1G36920, AT1G36992, AT1G37007, AT1G37010, AT1G42960, AT1G43040, AT1G44180, AT1G44760, AT1G44940, AT1G45163, AT1G45230, AT1G45234, AT1G45545, AT1G47280, AT1G47380, AT1G47495, AT1G47497, AT1G47730, AT1G47740, AT1G47830, AT1G48090, AT1G48170, AT1G48390, AT1G48580, AT1G48780,
AT1G48990, AT1G49010, AT1G49015, AT1G49100, AT1G49110, AT1G49180, AT1G49210, AT1G49260, AT1G49450, AT1G49460, AT1G49650, AT1G49980, AT1G50040, AT1G50050, AT1G50270, AT1G50470, AT1G50659, AT1G50930, AT1G51040, AT1G51120, AT1G51130, AT1G51230, AT1G51400, AT1G51480, AT1G51530,
AT1G51560, AT1G52000, AT1G52070, AT1G52100, AT1G52155, AT1G52220, AT1G52342, AT1G52630, AT1G52710, AT1G52720, AT1G52810, AT1G52820, AT1G52990, AT1G53010, AT1G53060, AT1G53163, AT1G53450, AT1G53550, AT1G53560, AT1G53610, AT1G53760, AT1G53801, AT1G53815, AT1G53820, AT1G54220,
AT1G55152, AT1G55170, AT1G55175, AT1G55220, AT1G55230, AT1G55260, AT1G55675, AT1G55805, AT1G55960, AT1G56040, AT1G56050, AT1G56080, AT1G56220, AT1G56700, AT1G57600, AT1G57775, AT1G57850, AT1G59535, AT1G59800, AT1G59880, AT1G59920, AT1G60000, AT1G60060, AT1G60070, AT1G60360,
AT1G60590, AT1G60913, AT1G61065, AT1G61970, AT1G61980, AT1G62010, AT1G62030, AT1G62070, AT1G62210, AT1G62290, AT1G62410, AT1G62422, AT1G62780, AT1G63105, AT1G63210, AT1G63550, AT1G63560, AT1G63600, AT1G63790, AT1G63860, AT1G64010, AT1G64260, AT1G64360, AT1G64470, AT1G64490,
AT1G64510, AT1G64561, AT1G64870, AT1G65230, AT1G65270, AT1G65490, AT1G65541, AT1G65870, AT1G66060, AT1G66110, AT1G66300, AT1G66310, AT1G66810, AT1G67020, AT1G67400, AT1G67450, AT1G67680, AT1G67700, AT1G68140, AT1G68250, AT1G68270, AT1G68400, AT1G68568, AT1G68580, AT1G68845,
AT1G69000, AT1G69090, AT1G69350, AT1G69400, AT1G69485, AT1G69510, AT1G69630, AT1G69680, AT1G69790, AT1G69860, AT1G69890, AT1G70030, AT1G70050, AT1G70160, AT1G70190, AT1G70270, AT1G70770, AT1G70860, AT1G70944, AT1G71080, AT1G71090, AT1G71490, AT1G71500, AT1G72060, AT1G72070,
AT1G72200, AT1G72430, AT1G72570, AT1G72640, AT1G72645, AT1G72820, AT1G73066, AT1G73450, AT1G73480, AT1G73510, AT1G73580, AT1G73710, AT1G73750, AT1G73920, AT1G73940, AT1G74070, AT1G74250, AT1G74280, AT1G74370, AT1G74400, AT1G74470, AT1G74490, AT1G74800, AT1G74929, AT1G75090,
AT1G75140, AT1G75180, AT1G75190, AT1G75340, AT1G75360, AT1G75460, AT1G75510, AT1G75550, AT1G75590, AT1G75600, AT1G75640, AT1G75650, AT1G75960, AT1G76140, AT1G76170, AT1G76185, AT1G76290, AT1G76380, AT1G76600, AT1G76720, AT1G77020, AT1G77040, AT1G77122, AT1G77145, AT1G77220,
AT1G77370, AT1G77480, AT1G77700, AT1G77930, AT1G77932, AT1G78010, AT1G78030, AT1G78060, AT1G78170, AT1G78280, AT1G78310, AT1G78450, AT1G78740, AT1G78750, AT1G78760, AT1G78820, AT1G78830, AT1G78865, AT1G78880, AT1G78882, AT1G78890, AT1G78895, AT1G79060, AT1G79080, AT1G79240,
AT1G80570, AT1G80630, AT1G80640, AT1G80780, AT1G80890, AT1G80950, AT1G80960, AT2G01020, AT2G01021, AT2G01023, AT2G01060, AT2G01070, AT2G01300, AT2G01580, AT2G01870, AT2G02103, AT2G02290, AT2G02590, AT2G02835, AT2G02840, AT2G03040, AT2G03200, AT2G03460, AT2G03510, AT2G03630,
AT2G03750, AT2G04220, AT2G04420, AT2G04440, AT2G04790, AT2G04900, AT2G04910, AT2G05160, AT2G05310, AT2G05320, AT2G05330, AT2G05510, AT2G05645, AT2G05970, AT2G06002, AT2G06166, AT2G06906, AT2G07200, AT2G07290, AT2G09388, AT2G09838, AT2G10014, AT2G10020, AT2G10921, AT2G10975,
AT2G11200, AT2G11778, AT2G11851, AT2G12405, AT2G12646, AT2G12900, AT2G13363, AT2G13690, AT2G14045, AT2G14095, AT2G14760, AT2G15128, AT2G15880, AT2G15950, AT2G15960, AT2G16015, AT2G16019, AT2G16020, AT2G16050, AT2G16190, AT2G16380, AT2G17033, AT2G17410, AT2G17630, AT2G17710,
AT2G17830, AT2G17880, AT2G18180, AT2G18940, AT2G19180, AT2G19340, AT2G19350, AT2G19730, AT2G19750, AT2G19870, AT2G19890, AT2G20250, AT2G20362, AT2G20921, AT2G21110, AT2G21210, AT2G21250, AT2G21350, AT2G21380, AT2G22030, AT2G22110, AT2G22120, AT2G22482, AT2G22650, AT2G22660,
AT2G22760, AT2G22821, AT2G23093, AT2G23118, AT2G23230, AT2G23390, AT2G23440, AT2G23970, AT2G24240, AT2G24285, AT2G24290, AT2G24395, AT2G24530, AT2G24550, AT2G24560, AT2G24681, AT2G24696, AT2G24755, AT2G24830, AT2G24834, AT2G25330, AT2G25400, AT2G25410, AT2G25500, AT2G25510,
AT2G25590, AT2G25640, AT2G25780, AT2G25890, AT2G25964, AT2G26030, AT2G26200, AT2G26500, AT2G26610, AT2G26695, AT2G26790, AT2G27160, AT2G27430, AT2G28220, AT2G28426, AT2G28460, AT2G28590, AT2G28600, AT2G28680, AT2G28720, AT2G28870, AT2G29065, AT2G29250, AT2G29300, AT2G29310,
AT2G29340, AT2G29590, AT2G30050, AT2G30180, AT2G30530, AT2G30600, AT2G30620, AT2G30740, AT2G30990, AT2G31035, AT2G31141, AT2G31150, AT2G31218, AT2G31220, AT2G31790, AT2G31820, AT2G31940, AT2G31945, AT2G32470, AT2G32500, AT2G32520, AT2G32580, AT2G32788, AT2G32820, AT2G33160,
AT2G33255, AT2G33430, AT2G33640, AT2G33830, AT2G33930, AT2G33940, AT2G34000, AT2G34140, AT2G34160, AT2G34185, AT2G34315, AT2G34340, AT2G34580, AT2G34620, AT2G34810, AT2G34840, AT2G35070, AT2G35080, AT2G35090, AT2G35140, AT2G35170, AT2G35390, AT2G35410, AT2G35680, AT2G35795,
AT2G35850, AT2G36240, AT2G36340, AT2G36500, AT2G36600, AT2G36770, AT2G36916, AT2G36970, AT2G37035, AT2G37150, AT2G37160, AT2G37362, AT2G37370, AT2G37470, AT2G37840, AT2G37910, AT2G37960, AT2G38350, AT2G38365, AT2G38410, AT2G38420, AT2G38450, AT2G38510, AT2G38690, AT2G38820,
AT2G38840, AT2G38870, AT2G39000, AT2G39410, AT2G39520, AT2G39560, AT2G39670, AT2G40004, AT2G40008, AT2G40110, AT2G40200, AT2G40240, AT2G40820, AT2G40995, AT2G41120, AT2G41130, AT2G41250, AT2G41600, AT2G41610, AT2G41790, AT2G41840, AT2G42170, AT2G42180, AT2G42190, AT2G42470,
AT2G42640, AT2G42720, AT2G42900, AT2G42955, AT2G43030, AT2G43261, AT2G43470, AT2G43740, AT2G43850, AT2G43880, AT2G43930, AT2G44380, AT2G44730, AT2G44735, AT2G44798, AT2G44820, AT2G44860, AT2G44870, AT2G44920, AT2G45020, AT2G45040, AT2G45260, AT2G45610, AT2G45710, AT2G46192,
AT2G46220, AT2G46375, AT2G46550, AT2G46995, AT2G47120, AT2G47320, AT2G47440, AT2G47550, AT2G47670, AT2G47970, AT2G48030, AT2G48090, AT2G48100, AT3G01190, AT3G01202, AT3G01313, AT3G01316, AT3G01326, AT3G01660, AT3G01690, AT3G01750, AT3G01960, AT3G02370, AT3G02430, AT3G02555,
AT3G02560, AT3G02640, AT3G02650, AT3G02760, AT3G03000, AT3G03230, AT3G03240, AT3G04000, AT3G04184, AT3G04220, AT3G04270, AT3G04525, AT3G04560, AT3G04721, AT3G04854, AT3G05100, AT3G05150, AT3G05160, AT3G05620, AT3G05625, AT3G05730, AT3G05900, AT3G05975, AT3G06070, AT3G06390,
AT3G06520, AT3G06640, AT3G06690, AT3G06840, AT3G07030, AT3G07070, AT3G07200, AT3G07260, AT3G07273, AT3G07310, AT3G07440, AT3G07540, AT3G07620, AT3G07660, AT3G07670, AT3G08740, AT3G08910, AT3G08920, AT3G08943, AT3G08947, AT3G08990, AT3G09000, AT3G09020, AT3G09032, AT3G09035,
AT3G09470, AT3G09480, AT3G09490, AT3G09580, AT3G09585, AT3G09590, AT3G09850, AT3G09863, AT3G09990, AT3G10035, AT3G10200, AT3G10330, AT3G10350, AT3G10405, AT3G10815, AT3G10820, AT3G10860, AT3G11395, AT3G11460, AT3G11470, AT3G11773, AT3G11780, AT3G11800, AT3G11810, AT3G11870,
AT3G12040, AT3G12290, AT3G12460, AT3G12830, AT3G12930, AT3G13061, AT3G13062, AT3G13120, AT3G13140, AT3G13350, AT3G13433, AT3G13662, AT3G13672, AT3G13677, AT3G13700, AT3G13760, AT3G13800, AT3G14140, AT3G14170, AT3G14240, AT3G14430, AT3G14595, AT3G14910, AT3G15290, AT3G15300,
AT3G15351, AT3G15356, AT3G15358, AT3G15440, AT3G15450, AT3G15570, AT3G15585, AT3G15630, AT3G15770, AT3G15920, AT3G16120, AT3G16220, AT3G16310, AT3G16330, AT3G17070, AT3G17370, AT3G17570, AT3G17580, AT3G17620, AT3G17626, AT3G17712, AT3G17770, AT3G17780, AT3G17998, AT3G18170,
AT3G18282, AT3G18840, AT3G19360, AT3G19400, AT3G19515, AT3G19520, AT3G19540, AT3G19610, AT3G19615, AT3G19660, AT3G19663, AT3G19790, AT3G19800, AT3G19880, AT3G19890, AT3G19920, AT3G20230, AT3G20280, AT3G20380, AT3G20530, AT3G20555, AT3G20557, AT3G20650, AT3G20655, AT3G20680,
AT3G20760, AT3G20820, AT3G21380, AT3G21460, AT3G21490, AT3G21600, AT3G21650, AT3G21781, AT3G21960, AT3G22210, AT3G22230, AT3G22430, AT3G22450, AT3G22570, AT3G22980, AT3G23080, AT3G23090, AT3G23180, AT3G23245, AT3G23480, AT3G23510, AT3G23620, AT3G23650, AT3G23700, AT3G23840,
AT3G23880, AT3G23955, AT3G23970, AT3G24000, AT3G24110, AT3G24250, AT3G24516, AT3G24518, AT3G24610, AT3G24612, AT3G24870, AT3G25120, AT3G25130, AT3G25510, AT3G25790, AT3G26460, AT3G26560, AT3G26561, AT3G26610, AT3G26720, AT3G26750, AT3G26760, AT3G26855, AT3G26890, AT3G26920,
AT3G27120, AT3G27180, AT3G27410, AT3G27473, AT3G27550, AT3G27555, AT3G27680, AT3G27870, AT3G28040, AT3G28260, AT3G28450, AT3G28480, AT3G28600, AT3G28690, AT3G28715, AT3G28870, AT3G28956, AT3G28958, AT3G29040, AT3G29050, AT3G29240, AT3G29270, AT3G29720, AT3G30390, AT3G30768,
AT3G30769, AT3G30770, AT3G30845, AT3G32180, AT3G33528, AT3G33530, AT3G41761, AT3G41979, AT3G42380, AT3G42780, AT3G42786, AT3G42850, AT3G42970, AT3G43180, AT3G43240, AT3G43432, AT3G43610, AT3G43623, AT3G43710, AT3G43750, AT3G44580, AT3G44610, AT3G44620, AT3G44700, AT3G44810,
AT3G45110, AT3G45190, AT3G45242, AT3G45252, AT3G45410, AT3G45470, AT3G45510, AT3G45570, AT3G45673, AT3G46240, AT3G46260, AT3G46270, AT3G46300, AT3G46370, AT3G46700, AT3G46840, AT3G47190, AT3G47210, AT3G47341, AT3G47490, AT3G47800, AT3G47850, AT3G48020, AT3G48200, AT3G48208,
AT3G48220, AT3G48390, AT3G48410, AT3G48420, AT3G48640, AT3G49070, AT3G49160, AT3G49320, AT3G49330, AT3G49410, AT3G49460, AT3G49640, AT3G50300, AT3G50350, AT3G50674, AT3G50695, AT3G50710, AT3G50730, AT3G51057, AT3G51075, AT3G51150, AT3G51171, AT3G51250, AT3G51320, AT3G51325,
AT3G51730, AT3G51930, AT3G52060, AT3G52070, AT3G52285, AT3G52440, AT3G52480, AT3G52680, AT3G52941, AT3G52950, AT3G52960, AT3G53080, AT3G53190, AT3G53365, AT3G53370, AT3G53550, AT3G53668, AT3G53670, AT3G53810, AT3G53960, AT3G54210, AT3G54500, AT3G54510, AT3G54680, AT3G55020,
AT3G55140, AT3G55240, AT3G55430, AT3G55485, AT3G55550, AT3G55570, AT3G55573, AT3G55580, AT3G56410, AT3G56480, AT3G56580, AT3G56740, AT3G56920, AT3G57360, AT3G57470, AT3G57580, AT3G57750, AT3G57760, AT3G57950, AT3G57970, AT3G58030, AT3G58150, AT3G58200, AT3G58260, AT3G58270,
AT3G58300, AT3G58320, AT3G58390, AT3G58440, AT3G58450, AT3G58920, AT3G58950, AT3G59040, AT3G59110, AT3G59120, AT3G59300, AT3G59340, AT3G59350, AT3G59480, AT3G59620, AT3G59660, AT3G59670, AT3G59730, AT3G59940, AT3G60210, AT3G60420, AT3G60520, AT3G60590, AT3G60647, AT3G60790,
AT3G60850, AT3G61035, AT3G61100, AT3G61105, AT3G61260, AT3G61389, AT3G61390, AT3G61763, AT3G61950, AT3G62000, AT3G62010, AT3G62070, AT3G62080, AT3G62097, AT3G62270, AT3G62430, AT3G62528, AT3G62540, AT3G62550, AT3G62930, AT3G62950, AT3G63040, AT3G63095, AT3G63380, AT3G63400,
AT4G00005, AT4G00234, AT4G00238, AT4G00560, AT4G00600, AT4G01000, AT4G01030, AT4G01090, AT4G01310, AT4G01328, AT4G01330, AT4G01335, AT4G01600, AT4G01640, AT4G01780, AT4G01880, AT4G01930, AT4G01935, AT4G02180, AT4G02210, AT4G02220, AT4G02300, AT4G02400, AT4G02800, AT4G02900,
AT4G03020, AT4G03038, AT4G03113, AT4G03120, AT4G03590, AT4G03728, AT4G03811, AT4G03827, AT4G03830, AT4G04190, AT4G04223, AT4G04340, AT4G04404, AT4G04790, AT4G05070, AT4G05071, AT4G05091, AT4G05220, AT4G05230, AT4G05250, AT4G05350, AT4G05400, AT4G05460, AT4G05470, AT4G05475,
AT4G05631, AT4G06490, AT4G06583, AT4G06639, AT4G08097, AT4G08151, AT4G08160, AT4G08270, AT4G08345, AT4G08360, AT4G08593, AT4G08630, AT4G08640, AT4G09012, AT4G09040, AT4G09070, AT4G09120, AT4G09530, AT4G09560, AT4G09649, AT4G10080, AT4G10270, AT4G10470, AT4G10500, AT4G10620,
AT4G10660, AT4G10890, AT4G10950, AT4G11030, AT4G11180, AT4G11190, AT4G11355, AT4G11810, AT4G11910, AT4G11990, AT4G12090, AT4G12100, AT4G12530, AT4G12590, AT4G12810, AT4G12840, AT4G12850, AT4G12950, AT4G12980, AT4G13220, AT4G13440, AT4G13495, AT4G13575, AT4G13780, AT4G13790,
AT4G13970, AT4G14100, AT4G14160, AT4G14165, AT4G14170, AT4G14260, AT4G14270, AT4G14272, AT4G14490, AT4G14500, AT4G14520, AT4G14530, AT4G14720, AT4G14990, AT4G15020, AT4G15390, AT4G15545, AT4G15630, AT4G15980, AT4G16008, AT4G16220, AT4G16330, AT4G16355, AT4G16410, AT4G16430,
AT4G16444, AT4G16500, AT4G16510, AT4G16563, AT4G16630, AT4G16840, AT4G17240, AT4G17245, AT4G17250, AT4G17453, AT4G17470, AT4G17616, AT4G17740, AT4G17830, AT4G17850, AT4G17940, AT4G18080, AT4G18150, AT4G18425, AT4G18440, AT4G18490, AT4G18820, AT4G18920, AT4G18950, AT4G18970,
AT4G18975, AT4G19095, AT4G19190, AT4G19460, AT4G19590, AT4G19820, AT4G19860, AT4G20006, AT4G20210, AT4G20220, AT4G20230, AT4G20450, AT4G20920, AT4G21192, AT4G21215, AT4G21445, AT4G21902, AT4G21920, AT4G22214, AT4G22217, AT4G22350, AT4G22635, AT4G22753, AT4G22820, AT4G22840,
AT4G23360, AT4G23460, AT4G23470, AT4G23510, AT4G23530, AT4G23580, AT4G23590, AT4G23720, AT4G23895, AT4G23960, AT4G24090, AT4G24380, AT4G24780, AT4G24810, AT4G24974, AT4G25030, AT4G25170, AT4G25180, AT4G25210, AT4G25410, AT4G25940, AT4G26240, AT4G26288, AT4G26410, AT4G26483,
AT4G26540, AT4G26555, AT4G26920, AT4G27130, AT4G27380, AT4G27450, AT4G27720, AT4G28025, AT4G28030, AT4G28080, AT4G28180, AT4G28181, AT4G28230, AT4G28290, AT4G28397, AT4G28430, AT4G28670, AT4G28703, AT4G28740, AT4G28770, AT4G28775, AT4G28780, AT4G29120, AT4G29415, AT4G29490,
AT4G29520, AT4G29548, AT4G29550, AT4G29654, AT4G30000, AT4G30010, AT4G30400, AT4G30470, AT4G30490, AT4G30540, AT4G30640, AT4G30680, AT4G30690, AT4G30800, AT4G31040, AT4G31050, AT4G31060, AT4G31070, AT4G31075, AT4G31080, AT4G31100, AT4G31130, AT4G31136, AT4G31260, AT4G31265,
AT4G31355, AT4G31460, AT4G31510, AT4G31520, AT4G31620, AT4G31875, AT4G32265, AT4G32270, AT4G32342, AT4G32350, AT4G32378, AT4G32470, AT4G32530, AT4G32560, AT4G32765, AT4G33110, AT4G33120, AT4G33280, AT4G33290, AT4G33625, AT4G33800, AT4G33840, AT4G33930, AT4G33940, AT4G33945,
AT4G34035, AT4G34360, AT4G34770, AT4G34910, AT4G34920, AT4G35130, AT4G35150, AT4G35410, AT4G35530, AT4G35670, AT4G35725, AT4G35730, AT4G35750, AT4G36230, AT4G36268, AT4G36390, AT4G36470, AT4G36580, AT4G36700, AT4G36770, AT4G36790, AT4G36808, AT4G36820, AT4G37090, AT4G37190,
AT4G37250, AT4G37432, AT4G37440, AT4G37510, AT4G37550, AT4G37860, AT4G38060, AT4G38070, AT4G38150, AT4G38260, AT4G38370, AT4G38401, AT4G38405, AT4G38410, AT4G38490, AT4G38540, AT4G38670, AT4G38690, AT4G38825, AT4G39020, AT4G39040, AT4G39470, AT4G39610, AT4G39675, AT4G39753,
AT4G39840, AT4G39865, AT4G39870, AT4G40065, AT4G40070, AT5G01015, AT5G01210, AT5G01760, AT5G02000, AT5G02021, AT5G02070, AT5G02160, AT5G02280, AT5G02650, AT5G03100, AT5G03180, AT5G03310, AT5G03560, AT5G03775, AT5G03980, AT5G03990, AT5G04000, AT5G04070, AT5G04250, AT5G04386,
AT5G04680, AT5G04810, AT5G05200, AT5G05210, AT5G05420, AT5G05435, AT5G05550, AT5G05820, AT5G05965, AT5G06050, AT5G06370, AT5G06380, AT5G06560, AT5G06610, AT5G06700, AT5G06790, AT5G06810, AT5G06865, AT5G06970, AT5G06980, AT5G07330, AT5G07430, AT5G07650, AT5G07790, AT5G07870,
AT5G08220, AT5G08400, AT5G08520, AT5G08580, AT5G08650, AT5G08660, AT5G09445, AT5G09655, AT5G09710, AT5G09711, AT5G10060, AT5G10110, AT5G10120, AT5G10350, AT5G10390, AT5G10420, AT5G10530, AT5G10540, AT5G10560, AT5G10570, AT5G10690, AT5G10700, AT5G10710, AT5G11020, AT5G11325,
AT5G11330, AT5G11340, AT5G11480, AT5G11570, AT5G11580, AT5G11710, AT5G11880, AT5G11900, AT5G11980, AT5G12110, AT5G12880, AT5G12900, AT5G13917, AT5G14050, AT5G14105, AT5G14110, AT5G14330, AT5G14370, AT5G14510, AT5G14540, AT5G14580, AT5G14900, AT5G14910, AT5G14980, AT5G15140,
AT5G15280, AT5G15802, AT5G16140, AT5G16375, AT5G16410, AT5G16420, AT5G16500, AT5G16650, AT5G16900, AT5G16920, AT5G16960, AT5G17090, AT5G17500, AT5G17570, AT5G17650, AT5G17960, AT5G18360, AT5G18600, AT5G18630, AT5G18740, AT5G18900, AT5G19190, AT5G19270, AT5G19300, AT5G19350,
AT5G19473, AT5G19570, AT5G19950, AT5G19970, AT5G20030, AT5G20160, AT5G20180, AT5G20225, AT5G20860, AT5G20950, AT5G21050, AT5G21940, AT5G22280, AT5G22440, AT5G22520, AT5G22720, AT5G22730, AT5G22920, AT5G23340, AT5G23380, AT5G23405, AT5G23480, AT5G23910, AT5G23950, AT5G23989,
AT5G24205, AT5G24210, AT5G24260, AT5G24352, AT5G24370, AT5G24480, AT5G24490, AT5G24570, AT5G24610, AT5G24735, AT5G24890, AT5G25320, AT5G25425, AT5G25754, AT5G25790, AT5G25850, AT5G26130, AT5G26270, AT5G26300, AT5G26320, AT5G26620, AT5G26673, AT5G26800, AT5G27290, AT5G27300,
AT5G27390, AT5G27400, AT5G27410, AT5G27530, AT5G27770, AT5G27790, AT5G27800, AT5G27830, AT5G27850, AT5G27950, AT5G27967, AT5G28050, AT5G28052, AT5G28060, AT5G28642, AT5G28740, AT5G29560, AT5G29624, AT5G30520, AT5G34780, AT5G34882, AT5G35120, AT5G35170, AT5G35230, AT5G35370,
AT5G35375, AT5G35480, AT5G35930, AT5G36190, AT5G36925, AT5G37040, AT5G37540, AT5G37560, AT5G37840, AT5G37960, AT5G38212, AT5G38344, AT5G38440, AT5G38850, AT5G38940, AT5G39080, AT5G39240, AT5G39580, AT5G39630, AT5G39980, AT5G40460, AT5G40645, AT5G40690, AT5G40945, AT5G41100,
AT5G41109, AT5G41170, AT5G41320, AT5G41330, AT5G41460, AT5G41630, AT5G41750, AT5G41761, AT5G41850, AT5G41960, AT5G42092, AT5G42200, AT5G42470, AT5G42530, AT5G42560, AT5G43000, AT5G43066, AT5G43520, AT5G43660, AT5G43830, AT5G44005, AT5G44020, AT5G44080, AT5G44170, AT5G44300,
AT5G44306, AT5G44380, AT5G44470, AT5G44575, AT5G44585, AT5G44660, AT5G44830, AT5G44940, AT5G45320, AT5G45510, AT5G45660, AT5G45950, AT5G45973, AT5G45990, AT5G46010, AT5G46600, AT5G46780, AT5G47160, AT5G47380, AT5G47590, AT5G47610, AT5G47690, AT5G47900, AT5G48340, AT5G48590,
AT5G48760, AT5G49120, AT5G49220, AT5G49320, AT5G49390, AT5G49448, AT5G49530, AT5G49555, AT5G49580, AT5G49600, AT5G49710, AT5G49840, AT5G49870, AT5G50130, AT5G50270, AT5G50290, AT5G50310, AT5G50340, AT5G50345, AT5G51105, AT5G51180, AT5G51340, AT5G51490, AT5G51590, AT5G51680,
AT5G51845, AT5G51910, AT5G51970, AT5G52010, AT5G52080, AT5G52090, AT5G52130, AT5G52150, AT5G52355, AT5G52710, AT5G52780, AT5G52880, AT5G52890, AT5G52901, AT5G52940, AT5G52970, AT5G52980, AT5G53150, AT5G53220, AT5G53230, AT5G53320, AT5G53330, AT5G53380, AT5G53440, AT5G53540,
AT5G53592, AT5G53635, AT5G53750, AT5G53830, AT5G53840, AT5G53905, AT5G54150, AT5G54300, AT5G54540, AT5G54880, AT5G54890, AT5G54920, AT5G55132, AT5G55140, AT5G55180, AT5G55565, AT5G55570, AT5G55580, AT5G55640, AT5G55790, AT5G55800, AT5G55830, AT5G56100, AT5G56120, AT5G56325,
AT5G56400, AT5G56440, AT5G56560, AT5G56700, AT5G56800, AT5G56820, AT5G56865, AT5G56975, AT5G57400, AT5G57500, AT5G57650, AT5G57655, AT5G57887, AT5G57970, AT5G58090, AT5G58100, AT5G58330, AT5G58340, AT5G58375, AT5G58390, AT5G58720, AT5G58784, AT5G58787, AT5G59130, AT5G59385,
AT5G59650, AT5G59680, AT5G59940, AT5G59950, AT5G59960, AT5G60060, AT5G60142, AT5G60270, AT5G60400, AT5G60560, AT5G60680, AT5G61290, AT5G61540, AT5G61590, AT5G61620, AT5G61830, AT5G61950, AT5G62280, AT5G62340, AT5G62570, AT5G62650, AT5G62750, AT5G62760, AT5G62770, AT5G62800,
AT5G63000, AT5G63040, AT5G63170, AT5G63190, AT5G63220, AT5G63480, AT5G63690, AT5G63740, AT5G64110, AT5G64180, AT5G64250, AT5G64270, AT5G64380, AT5G64395, AT5G64400, AT5G64460, AT5G65015, AT5G65030, AT5G65120, AT5G65205, AT5G65207, AT5G65250, AT5G65305, AT5G65360, AT5G65370,
AT5G65570, AT5G65620, AT5G65660, AT5G66050, AT5G66150, AT5G66260, AT5G66330, AT5G66370, AT5G66430, AT5G66490, AT5G66500, AT5G66520, AT5G66590, AT5G66607, AT5G67000, AT5G67050, AT5G67090, AT5G67610, AT5G67620, ATA20, ATB' ALPHA, ATCHR12, ATG2, ATG8E, ATGA2OX1,
ATI2, ATK1, ATL15, ATM2, ATMAK3, ATMDAR2, ATMND1, ATPD, ATPK7, ATS1, ATS2, ATSTE24, ATTPS6, ATU2AF35A, ATXRCC1, AUR2, AXR4, B73, BAM1, BAM4, BASS2, BBC1, BBD1, BBX14, BBX15,
BBX21, BBX27, BBX28, BBX32, BCA6, BCAT-1, BCAT-2, BCB, BCP1, BEH1, BETA-TIP, BETAG4, BGAL10, BGAL4, BGAL8, BGAL9, BGLU12, BGLU17, BGLU19, BGLU22, BGLU25, BGLU28, BGLU36, BGLU40, BGLU45,
BGLU47, BGLU5, BGLU8, BHLH101, bHLH34, bHLH38, BIA1, BIM3, BIP1, BIP3, BKI1, BMY3, BPG2, BPM4, BRS1, BRX-LIKE3, BSK3, BT5, bZIP1, bZIP3, CAB1, CAB2, CAB3, CAD9, CAM9,
CAMBP25, CAT1, CAT2, CB5-A, CB5-E, CBF1, CBF2, CBF4, CBL9, CCL, CCR4, CCS, CDA1, CDC20.2, CDC27a, CDC6, CDG1, CEG, CEN2, CGA1, CHL, CHLI2, CHLM, CHR11, CHR17,
CHUP1, CHX9, cICDH, CID11, CID3, CID6, CID9, CIP8, CIPK13, CIPK17, CIPK22, CJD1, ckl4, CKS, CKS2, CKX2, CLC-E, CLE11, CLE2, CLE3, CLO4, CLPP3, CLPS3, CLS, CLV3,
CML30, CNX2, COBL7, COP8, COPT4, COR413-PM1, COW1, CP12-2, CP5, CPK22, CPK29, CPK31, CPK6, CPN60B, CPSF100, CPUORF47, CRK, CRK2, CRK3, CRK31, CRLK1, CRR1, CRR3, CRT1b, CRU3,
CRY1, CRY2, CS26, CSLA14, CSLB02, CSLB03, CSLB04, CSLG1, CSP3, CSY1, CSY2, CSY3, CSY5, CUE1, cwINV4, CYCA3;4, CYCB3;1, CYCD3;2, CYP38, CYP702A1, CYP704B1, CYP705A1, CYP705A18, CYP706A1, CYP706A5,
CYP706A7, CYP707A2, CYP709B2, CYP71, CYP718, CYP71B12, CYP71B2, CYP72A8, CYP79A2, CYP79C1, CYP79F1, CYP81D11, CYP81F4, CYP90D1, CYP96A8, CYP96A9, CYTC6A, CZF1, D6PKL2, DAR7, DCL4, DCP1, DEK1, DELTA-VPE, DET1,
DET3, DEX1, DFD, DGD1, DGR2, DHDPS2, DIN11, DIP2, DIS2, DJ1A, DJ1C, DL1B, DL3, DML2, DOF4.3, DOF4.7, DOGT1, DOT3, DPE1, DRIP1, DRIP2, DRT112, DSEL, DTX35, DXR,
E1 ALPHA, ECA1, ECHID, ECI1, ECIP1, ECT4, EDA10, EDA12, EDA36, EDS1, EFE, EFS, EID1, EIF2, eIFiso4G1, ELI3-1, ELP2, EMB1006, EMB1030, emb1138, emb1211, emb1417, emb1688, emb1692, EMB1865,
EMB2024, emb2184, emb2410, EMB2421, EMB2453, EMB2654, EMB2771, EMB2775, EMB2785, EMB3103, EMB3108, EMB3111, EMB3120, EMB3137, ENDO5, ENODL20, ERD14, ERD15, ERDL6, ERF1-3, ERF13, ERF73, ESL1, ETFBETA, EX1,
EXL5, EXLA2, EXLB1, EXO70A1, EXO84B, EXPA11, EXPA20, EXPA21, EXT12, F2KP, F8H, FAB1B, FAD8, FBA4, FBA5, FBA7, FBH3, FBP, FBX2, FDM5, Fes1B, Fes1C, FIB2, FK, FKD1,
FLS5, FOLK, FPS1, FRA3, FRO1, FRO5, FRO6, FSD1, FTSH11, FTSH12, ftsh3, FTSZ2-1, FUT10, FUT11, FUT13, G18F, G6PD1, GA20OX4, GalAK, GALK, GAMMA CA3, GAPA, GAPA-2, GASA2, GASA6,
GAT1_2.1, GATA1, GATA5, GATB, GATL3, GAUT10, GAUT6, GAUT9, GBF1, GDH1, GDH2, GDPD2, GDU1, GGH2, GH3.9, GH9B13, GH9B6, GHS1, GlcNAc1pUT1, GLL22, GLR2.4, GLR2.6, GLY3, GLYI4, GMI1,
GNL1, GolS5, GPAT1, GPAT6, GPX1, GPX3, GRF1, GRF11, GRF2, GRIK1, GRXS13, GSL1, GSR2, GSTF11, GSTF7, GSTU1, GSTU14, GSTU28, GT-1, GT13, GUN1, GUS1, GUT15, GUT2, HAF01,
HAK5, HAM2, HAT2, HB1, HB32, HBT, HCF173, HCS1, HDG3, HDR, HDT4, HEMA3, HEMC, HEXO3, HFR1, HINT3, HIPP21, HMG1, HMGB2, HMT3, HOL2, HOT5, HPR, HPT1, HPY2,
HR4, HRS1, HSFA6A, HSFB4, HSK, HSL1, HSP17.6II, Hsp89.1, HTA13, HTA2, HTA8, HUB1, HVA22G, HXK1, HY5, IAA30, IAR1, IBR10, ICK1, ICU2, IDD2, IMP4, IMPA-2, IMPA-8, INO80,
INT4, INV-E, IPP2, iqd2, IQD28, IQD3, IRE, IREG2, ISA3, J11, J8, KAPP, KAT5, KCS9, KELP, KICP-02, KINESIN-12B, KNAT1, KNU, KT1, KUF1, LAC16, LACS6, LAP5, LBD41,
LBD7, LCR20, LCR21, LCR22, LCR24, LCR31, LCR35, LCR37, LCR38, LCR4, LCR44, LCR60, LCR61, LCR73, LCR75, LDL2, LDL3, LEA, LFR, LFY, LHCA1, LHCA2, LHCA4, Lhca6, LHCB2.1,
LHCB2.2, LHCB2.3, LHCB3, LHCB4.1, LHCB4.2, LHCB4.3, LHCB5, LHCB6, LigB, LIN2, LINC1, LOG1, LOG7, LOJ, LON2, LOS1, LOX2, LpxC3, LQY1, LRS1, LSM1A, LSM8, LTO1, LTP2, LYK5,
M10, MAF3, MAKR6, MAP3KA, MAP65-1, MAP70-5, MAPKKK14, MAPKKK6, MBR1, MC6, MCCB, MEB1, MED19A, MEE12, MEE14, MEE51, MEF21, MEKK3, MENG, MES7, Mfl1, MGL, MGT5, MHX, MIOX4,
MIR156e, MIR159b, MIR163, MIR169h, MIR172b, MIR391, MIR399f, MIR413, MIR774a, MIR823, MIR825, MIR833a, MIR848, MIR859, MIR861, MIR865, MIR869, ML4, MLH1, MLP31, MLP329, MLS, MNP, MPK14, MPK16,
MPK17, MPK19, MPK20, MPK4, MPL1, MRD1, MRL7-L, MRU1, MSI3, MSRA5, MT1B, mtHsc70-1, MUTE, MYB116, MYB21, MYB24, MYB27, MYB73, MYB78, MYB93, MYBL2, NAC006, NAC046, NAC093, NAC102,
NACA2, NADP-ME1, NAI1, NAI2, NAMT1, NAP, NAP12, NAP5, NAS3, NATA1, NDB1, NdhL, NdhO, NdhS, NEK2, NF-YA8, NF-YB3, NF-YC1, NF-YC10, NF-YC13, NF-YC4, NF-YC7, NFD1, NFD2, NFS1,
NFU1, NGA3, NHL12, NHO1, NIC2, NIMIN-3, NIP1;2, NOF1, NOV, NPQ7, NPX1, NRPB7, NSH3, NTMC2T6.2, NUDT11, NUDT21, OCT4, OEP16-3, OHP2, OMTF3, ORG1, ORP3B, OSH1, OSM34, OXS3,
OZF2, PABN1, PAC1, PAL4, PAM68, PAP15, PAP16, PAP85, PAPS3, PAT2, PBB1, PBB2, PBC1, PBC2, PBP1, PCK2, PCME, PCR2, PDE135, pde191, PDE312, PDE334, PDE340, PDF1.4, PDF2.1,
PDH-E1 ALPHA, PDIL1-5, PDIL2-3, PDK, PER4, PEX19-2, PFA-DSP3, PFK6, PFT1, PGIP1, PGIP2, PGL1, PGL5, PGLCT, PGLP2, PHB1, PHB2, PHOS34, PHS1, PHT1;9, PHT4;1, PHYA, PHYLLO, PI4K GAMMA 4, PIF4,
PIL6, PIN6, PIP2B, PIRL3, PIRL4, PIRL5, PKT3, PLAT1, PLC1, PLDDELTA, PLDEPSILON, PLPB, PMAT1, PMP22, PMR6, PMT6, PNC2, PnsB3, PnsB5, PnsL1, POP4, PORA, PORB, PP2-A12, PP2-A13,
PPa4, PPa6, PPCK1, PPCK2, PPD6, PPR2, PPT2, PR4, PRA1.A3, PRA1.F1, PRA1.F4, PRA7, PrfB3, PRH75, PRIN2, PRK, PRORP3, ProT3, PRP40A, PRP40B, PRPL35, PRPS20, PRSL1, PRX52, PSAD-1,
PSAD-2, PSAE-1, PSAE-2, PSAH2, PSAL, PSAN, PSB27, PSB28, PSB29, PSBQ-2, PSBQA, PSBR, PSBTN, PSBW, PSBX, PSD, PSD2, PSF1, PSRP2, PSRP3/1, PSRP4, PSRP5, PTAC13, PTAC16, PTAC5,
PTAC6, PTAC9, PTR6, PUB14, PUB18, PUB23, PUB43, PUB49, PUB8, PUM15, PUM24, PUP2, PUP6, PUX5, PYK10, PYL10, PYRD, QQS, QSOX1, QUA3, QUL2, RAB8, RABA6a, RABH1e, RAC2,
RAD23C, RALF1, RALFL11, RALFL12, RALFL15, RALFL22, RALFL32, RALFL4, RALFL9, RANGAP2, RAP2.6, RAT5, RAV2, RBCS1A, RBCS2B, RBCS3B, RbcX1, RBK2, RBL, RBL15, RBOHB, RBOHD, RBP45B, RCA, RD19,
RD20, RDM4, REF4, REN1, REP, RFNR1, RGL2, RGLG2, RH1, RHD4, RHON1, RHS8, RIC2, RIC3, RID3, RKD1, RL2, RLK902, RLM1, RLP13, RLP38, RLP9, RMA1, RMA3, ROC3,
ROP2, ROPGEF11, ROXY2, RP1, RPA2, RPB5C, RPL12-A, RPL15, RPL27, RPL4, RPN12a, RPS19, RPS2, RRA2, RRA3, RS27A, RS2Z33, RSH2, RSH3, RTFL1, RTFL10, RTL1, RUG3, RUP1, RWA2,
SAB, SAMC2, SAR1, SARK, SBP1, SBP3, SBT1.3, SBTI1.1, SCN1, SCO1, SCPL11, SCPL13, scpl26, SCPL27, scpl29, scpl30, scpl33, SCRL3, SCRL5, SCRL6, SCRL7, SCY1, SDC, SDE5, SDG20,
SDH2-2, SEN1, SEP2, SERAT2;1, SERK4, SESA1, SESA5, SEX4, SFR2, SGT1A, SHH2, SHM4, SHN3, SIG4, SIP3, SIS, SK12, SKIP1, SKIP16, SKIP2, SKIP3, SKP2A, sks17, sks8, SMC6A,
SmD3, SMP1, SMU2, SNG1, SNL4, SNOR111, SNOR37-2, SNRK2.1, SOUL-1, SQE6, SQP1, SS2, SSP4b, STI, STIPL1, STP1, STP14, STP2, STP4, STS, STY1, STY17, STY2, STY46, SUC1,
SULA, SULTR2;1, SULTR3;5, SULTR4;2, SUS1, SUVH3, SUVH7, SWEET8, SWI1, SWI2, SYP112, SYP122, SYP131, TAF11, TAPX, TAR1, TBL12, TBL36, TBL7, TBL8, TBP1, TCH4, TCL1, TCP17, TDT,
TED4, TES, TET2, TGA9, THA2, THFS, THM1, THY-1, THY-2, TI1, TI2, Tic22-III, Tic32-IVa, TIM17-1, TIP2;2, TKL, TLP-3, TLP1, TLP18.3, TLP8, TLP9, TOP1ALPHA, TOPII, TPR12, TPS04,
TPS10, TPS21, TPS7, TPS8, TPS9, TPX2, TRB2, TRM3, TRM8, TRX5, TRXF2, TRZ4, TSD2, TSM1, TTG1, TUB8, Tudor1, U4.2, U6-29, UBC35, UBC5, UBC6, UBP1, UBP22, UBQ10,
UCC1, UGE3, UGT74E2, UGT80B1, UGT84A1, UGT85A1, UKL3, ULP1D, ULT1, UMAMIT10, UMAMIT19, UMAMIT33, UMAMIT6, UNE1, UPB1, UPL5, UTR1, UVR8, VEL1, VFB3, VIIIA, VIIIB, VIM1, VOZ2, VPS25,
WAKL5, WIH2, WNK2, WNK7, WOX11, WPP3, WRKY18, WRKY20, WRKY22, WRKY35, WRKY42, WRKY61, WRKY62, WRKY66, WRKY70, WRKY75, XDH2, XEG113, XERO1, XID, XK-1, XK-2, XND1, XPL1, XRN2,
XRN3, XRN4, XTH2, XXT3, XXT4, XXT5, Y14, YLS8, YUC2, YUC5, YUC6, ZAT7, ZCW7, ZFP1, ZFWD1, ZIF1, ZIP10, ZIP12, ZIP8, ZR3

Family: GeBP
Product: DNA-binding storekeeper protein-related transcriptional regulator
GEO sample: GSM1925323
